# MHC class II biosynthetic process

Organism: Homo sapiens
Source: miEAA, miRPathDB GO Biological process mature

microRNAs (1):
hsa-miR-503-3p
